# GALNT2

Organism: Homo sapiens
Source: Harmonizome dataset Pathway Commons Protein-Protein Interactions
Set type: interacting protein
Association: protein-protein associations from low-throughput or high-throughput protein-protein interaction data
Measurement: association by data aggregation

polypeptide N-acetylgalactosaminyltransferase 2. This gene encodes a member of the glycosyltransferase 2 protein family. Members of this family initiate mucin-type O-glycoslation of peptides in the Golgi apparatus. The encoded protein may be involved in O-linked glycosylation of the immunoglobulin A1 hinge region. This gene may influence triglyceride levels, and may be involved Type 2 diabetes, as well as several types of cancer. Alternative splicing results in multiple transcript variants. [provided by RefSeq, May 2014] (NCBI Entrez Gene Database, 2590)

Genes (26):
- FAM3C (FAM3 metabolism regulating signaling molecule C)
- MRPS5 (mitochondrial ribosomal protein S5)
- MUC1 (mucin 1, cell surface associated)
- MUC12 (mucin 12, cell surface associated)
- MUC13 (mucin 13, cell surface associated)
- MUC15 (mucin 15, cell surface associated)
- MUC16 (mucin 16, cell surface associated)
- MUC17 (mucin 17, cell surface associated)
- MUC19 (mucin 19, oligomeric (gene/pseudogene))
- MUC2 (mucin 2, oligomeric mucus/gel-forming)
- MUC20 (mucin 20, cell surface associated)
- MUC21 (mucin 21, cell surface associated)
- MUC3A (mucin 3A, cell surface associated)
- MUC3B (mucin 3B, cell surface associated)
- MUC4 (mucin 4, cell surface associated)
- MUC5AC (mucin 5AC, oligomeric mucus/gel-forming)
- MUC5B (mucin 5B, oligomeric mucus/gel-forming)
- MUC6 (mucin 6, oligomeric mucus/gel-forming (gene/pseudogene))
- MUC7 (mucin 7, secreted)
- MUCL1 (mucin like 1)
- NOD2 (nucleotide binding oligomerization domain containing 2)
- PRPF40A (pre-mRNA processing factor 40A)
- RPS15A (ribosomal protein S15a)
- SLC25A4 (solute carrier family 25 member 4)
- UBC (ubiquitin C)
- ZMPSTE24 (zinc metallopeptidase STE24)

Link: http://www.ncbi.nlm.nih.gov/gene/2590
